GO term: positive regulation of ubiquinone biosynthetic process
Species: Canis lupus familiaris
Database: Gene Ontology annotations
Description: Any process that activates or increases the frequency, rate or extent of ubiquinone biosynthetic process.
Identifier: GO:1904775
Synonyms: positive regulation of coenzyme Q biosynthesis; positive regulation of coenzyme Q biosynthetic process; positive regulation of ubiquinone anabolism; positive regulation of ubiquinone biosynthesis; positive regulation of ubiquinone formation; positive regulation of ubiquinone synthesis
Parent terms: is a positive regulation of biosynthetic process; is a regulation of ubiquinone biosynthetic process; is a positive regulation of small molecule metabolic process
Regulates: positively regulates ubiquinone biosynthetic process
Aspect: biological process
Evidence codes: IEA electronic annotation

Genes annotated directly (1):
- PPTC7 (protein phosphatase targeting COQ7): involved in, IEA
